Organism: Gallus gallus
Source: Gene Ontology annotations
Aspect: biological process
Evidence codes: IBA biological aspect of ancestor; IEA electronic annotation

Genes annotated directly (3):
- GCLM (glutamate-cysteine ligase modifier subunit): involved in, IEA; IBA
- GCLC (glutamate-cysteine ligase catalytic subunit): involved in, IEA; IBA
- GSS: involved in, IEA; IBA

Genes annotated directly: involved in, IEA (4):
HAGH, MGST2, SLC1A1, SLC1A2

GO term: glutathione biosynthetic process
The chemical reactions and pathways resulting in the formation of glutathione, the tripeptide glutamylcysteinylglycine, which acts as a coenzyme for some enzymes and as an antioxidant in the protection of sulfhydryl groups in enzymes and other proteins.
Identifier: GO:0006750
Synonyms: glutathione anabolism; glutathione biosynthesis; glutathione formation; glutathione synthesis
Parent terms: is a glutathione metabolic process; is a nonribosomal peptide biosynthetic process; is a modified amino acid biosynthetic process; is a sulfur compound biosynthetic process
